Regulon: GTL1 binding targets (part 2 of 2)
Species: Arabidopsis thaliana
Database: Plant Cistrome DAP-seq (O'Malley et al. 2016)
Family: Trihelix
Product: GT-2-like 1
GEO sample: GSM1925681
Assay: DAP-seq on native, methylated leaf genomic DNA
Peaks: 12164
Target rule: peak summit from 1,000 bp upstream to 200 bp downstream of the gene start

Genes with a peak near their start, continued:
AT4G20200, AT4G20250, AT4G20450, AT4G20820, AT4G21216, AT4G21240, AT4G21630, AT4G21660, AT4G21705, AT4G21870, AT4G21880, AT4G21895, AT4G22000, AT4G22090, AT4G22250, AT4G22400, AT4G22517, AT4G22750, AT4G22758, AT4G22790, AT4G22870, AT4G22940, AT4G23000, AT4G23040, AT4G23050,
AT4G23110, AT4G23120, AT4G23205, AT4G23330, AT4G23370, AT4G23432, AT4G23500, AT4G23520, AT4G23670, AT4G23680, AT4G23880, AT4G23882, AT4G23910, AT4G24050, AT4G24170, AT4G24265, AT4G24290, AT4G24430, AT4G24550, AT4G24710, AT4G24820, AT4G24840, AT4G25170, AT4G25310, AT4G25330,
AT4G25585, AT4G25890, AT4G25900, AT4G26010, AT4G26280, AT4G26288, AT4G26340, AT4G26350, AT4G26460, AT4G26485, AT4G26630, AT4G26660, AT4G26910, AT4G26990, AT4G27280, AT4G27450, AT4G27480, AT4G27580, AT4G27700, AT4G27740, AT4G27745, AT4G27840, AT4G27850, AT4G27870, AT4G28290,
AT4G28340, AT4G28350, AT4G28397, AT4G28690, AT4G28703, AT4G28920, AT4G28930, AT4G29033, AT4G29035, AT4G29090, AT4G29360, AT4G29590, AT4G29600, AT4G29620, AT4G29630, AT4G29640, AT4G29650, AT4G29710, AT4G29950, AT4G29970, AT4G30090, AT4G30180, AT4G30250, AT4G30410, AT4G30450,
AT4G30790, AT4G30940, AT4G30990, AT4G31100, AT4G31340, AT4G31420, AT4G31430, AT4G31805, AT4G32060, AT4G32105, AT4G32272, AT4G32370, AT4G32375, AT4G32390, AT4G32580, AT4G32590, AT4G32600, AT4G32670, AT4G32820, AT4G32950, AT4G32990, AT4G33040, AT4G33560, AT4G33710, AT4G33810,
AT4G33860, AT4G33930, AT4G33940, AT4G33970, AT4G33985, AT4G34220, AT4G34270, AT4G34272, AT4G34280, AT4G34420, AT4G34800, AT4G34881, AT4G34960, AT4G35080, AT4G35165, AT4G35240, AT4G35410, AT4G35510, AT4G35680, AT4G35720, AT4G35987, AT4G36052, AT4G36510, AT4G36550, AT4G36560,
AT4G36590, AT4G36600, AT4G36820, AT4G36840, AT4G36850, AT4G36970, AT4G37110, AT4G37190, AT4G37210, AT4G37432, AT4G37520, AT4G37550, AT4G37710, AT4G37880, AT4G38370, AT4G38520, AT4G38690, AT4G38780, AT4G38781, AT4G38790, AT4G38860, AT4G39050, AT4G39170, AT4G39190, AT4G39290,
AT4G39300, AT4G39360, AT4G39361, AT4G39470, AT4G39900, AT4G39960, AT59, AT5G01075, AT5G01090, AT5G01320, AT5G01380, AT5G01590, AT5G01660, AT5G01720, AT5G01732, AT5G02070, AT5G02430, AT5G02550, AT5G02570, AT5G02580, AT5G02910, AT5G02920, AT5G02940, AT5G02950, AT5G03100,
AT5G03330, AT5G03350, AT5G03360, AT5G03435, AT5G03580, AT5G03590, AT5G03820, AT5G03830, AT5G03880, AT5G04045, AT5G04250, AT5G04420, AT5G04600, AT5G04860, AT5G05090, AT5G05113, AT5G05120, AT5G05180, AT5G05190, AT5G05320, AT5G05365, AT5G05420, AT5G05598, AT5G05600, AT5G05890,
AT5G06125, AT5G06330, AT5G06370, AT5G06380, AT5G06480, AT5G06560, AT5G06670, AT5G06700, AT5G06730, AT5G06890, AT5G07030, AT5G07315, AT5G07430, AT5G07770, AT5G08010, AT5G08050, AT5G08230, AT5G08305, AT5G08480, AT5G08540, AT5G08650, AT5G08660, AT5G08750, AT5G09380, AT5G09390,
AT5G09490, AT5G09540, AT5G09630, AT5G09710, AT5G09711, AT5G09755, AT5G09890, AT5G09940, AT5G10150, AT5G10160, AT5G10190, AT5G10310, AT5G10390, AT5G10400, AT5G10410, AT5G10530, AT5G10540, AT5G10570, AT5G10625, AT5G10950, AT5G11000, AT5G11027, AT5G11080, AT5G11310, AT5G11460,
AT5G11600, AT5G11660, AT5G11710, AT5G11820, AT5G11960, AT5G11980, AT5G12043, AT5G12050, AT5G12100, AT5G12236, AT5G12450, AT5G12880, AT5G13070, AT5G13090, AT5G13100, AT5G13181, AT5G13380, AT5G13410, AT5G13590, AT5G13600, AT5G13830, AT5G14080, AT5G14230, AT5G14330, AT5G14350,
AT5G14360, AT5G14370, AT5G14430, AT5G14495, AT5G14590, AT5G14700, AT5G14720, AT5G14850, AT5G14860, AT5G15010, AT5G15050, AT5G15110, AT5G15120, AT5G15200, AT5G15400, AT5G15570, AT5G15620, AT5G15660, AT5G15780, AT5G15790, AT5G15940, AT5G16010, AT5G16110, AT5G16120, AT5G16375,
AT5G16486, AT5G16590, AT5G16680, AT5G16720, AT5G16800, AT5G17080, AT5G17110, AT5G17440, AT5G17470, AT5G17500, AT5G17510, AT5G17570, AT5G17590, AT5G17630, AT5G17700, AT5G17740, AT5G17830, AT5G18090, AT5G18230, AT5G18245, AT5G18510, AT5G18550, AT5G18700, AT5G18710, AT5G18740,
AT5G18760, AT5G18770, AT5G18980, AT5G19025, AT5G19090, AT5G19240, AT5G19257, AT5G19270, AT5G19340, AT5G19590, AT5G19700, AT5G19710, AT5G19720, AT5G20225, AT5G20370, AT5G20390, AT5G20400, AT5G20450, AT5G20460, AT5G20640, AT5G20700, AT5G20740, AT5G20810, AT5G20820, AT5G20890,
AT5G21960, AT5G22140, AT5G22150, AT5G22520, AT5G22550, AT5G22555, AT5G22560, AT5G22580, AT5G22810, AT5G22820, AT5G22840, AT5G22850, AT5G22990, AT5G23027, AT5G23110, AT5G23160, AT5G23405, AT5G23535, AT5G23610, AT5G23750, AT5G23830, AT5G23890, AT5G23970, AT5G24130, AT5G24318,
AT5G24352, AT5G24370, AT5G24460, AT5G24480, AT5G24490, AT5G24610, AT5G24790, AT5G24890, AT5G24940, AT5G25265, AT5G25300, AT5G25310, AT5G25400, AT5G25430, AT5G25580, AT5G25790, AT5G25960, AT5G25970, AT5G25990, AT5G26110, AT5G26114, AT5G26190, AT5G26290, AT5G26300, AT5G26617,
AT5G26620, AT5G26630, AT5G26717, AT5G26850, AT5G26990, AT5G27220, AT5G27230, AT5G27330, AT5G27340, AT5G27440, AT5G27530, AT5G27860, AT5G27880, AT5G27889, AT5G27920, AT5G27930, AT5G28288, AT5G28300, AT5G28610, AT5G28620, AT5G28820, AT5G32440, AT5G32613, AT5G33370, AT5G33806,
AT5G35170, AT5G35180, AT5G35370, AT5G35375, AT5G35460, AT5G35540, AT5G35735, AT5G35870, AT5G35940, AT5G35950, AT5G35995, AT5G36000, AT5G36230, AT5G36260, AT5G37010, AT5G37030, AT5G37130, AT5G37310, AT5G37320, AT5G37380, AT5G37473, AT5G37620, AT5G37760, AT5G37860, AT5G37900,
AT5G37940, AT5G38170, AT5G38300, AT5G38310, AT5G38344, AT5G38370, AT5G38380, AT5G38490, AT5G38650, AT5G38690, AT5G38710, AT5G38760, AT5G38820, AT5G38830, AT5G38910, AT5G38990, AT5G39220, AT5G39240, AT5G39540, AT5G39730, AT5G39960, AT5G40050, AT5G40060, AT5G40140, AT5G40275,
AT5G40310, AT5G40400, AT5G40410, AT5G40470, AT5G40490, AT5G40630, AT5G40680, AT5G40855, AT5G40860, AT5G40945, AT5G40981, AT5G41140, AT5G41250, AT5G41300, AT5G41320, AT5G41400, AT5G41401, AT5G41450, AT5G41490, AT5G41580, AT5G41590, AT5G41605, AT5G41612, AT5G41660, AT5G41685,
AT5G41750, AT5G41760, AT5G41900, AT5G42110, AT5G42140, AT5G42235, AT5G42310, AT5G42320, AT5G42330, AT5G42360, AT5G42430, AT5G42470, AT5G42504, AT5G42610, AT5G42640, AT5G42655, AT5G42660, AT5G42830, AT5G42905, AT5G42910, AT5G42940, AT5G43180, AT5G43185, AT5G43190, AT5G43260,
AT5G43400, AT5G43401, AT5G43450, AT5G43455, AT5G43460, AT5G43480, AT5G43530, AT5G43535, AT5G43540, AT5G43560, AT5G43695, AT5G43820, AT5G43822, AT5G43830, AT5G44020, AT5G44060, AT5G44080, AT5G44090, AT5G44230, AT5G44250, AT5G44265, AT5G44290, AT5G44350, AT5G44400, AT5G44705,
AT5G44710, AT5G44730, AT5G44760, AT5G44830, AT5G44860, AT5G45180, AT5G45280, AT5G45310, AT5G45440, AT5G45450, AT5G45470, AT5G45475, AT5G45500, AT5G45560, AT5G45590, AT5G45630, AT5G45650, AT5G45670, AT5G45850, AT5G45960, AT5G46000, AT5G46010, AT5G46130, AT5G46200, AT5G46220,
AT5G46295, AT5G46320, AT5G46500, AT5G46550, AT5G46560, AT5G46595, AT5G46720, AT5G46820, AT5G46840, AT5G46874, AT5G46950, AT5G46990, AT5G47000, AT5G47050, AT5G47060, AT5G47070, AT5G47130, AT5G47306, AT5G47310, AT5G47400, AT5G47430, AT5G47435, AT5G47480, AT5G47510, AT5G47530,
AT5G47590, AT5G47620, AT5G47660, AT5G47700, AT5G47710, AT5G47950, AT5G48020, AT5G48040, AT5G48110, AT5G48175, AT5G48240, AT5G48360, AT5G48500, AT5G48560, AT5G48595, AT5G48655, AT5G48730, AT5G49060, AT5G49100, AT5G49110, AT5G49130, AT5G49250, AT5G49370, AT5G49440, AT5G49540,
AT5G49600, AT5G49780, AT5G49800, AT5G49860, AT5G49900, AT5G49960, AT5G50050, AT5G50150, AT5G50340, AT5G50345, AT5G50361, AT5G50410, AT5G50450, AT5G50780, AT5G50860, AT5G50915, AT5G51000, AT5G51010, AT5G51030, AT5G51110, AT5G51170, AT5G51180, AT5G51220, AT5G51260, AT5G51410,
AT5G51610, AT5G51800, AT5G51910, AT5G52030, AT5G52410, AT5G52530, AT5G52650, AT5G52740, AT5G52882, AT5G52940, AT5G53020, AT5G53030, AT5G53050, AT5G53144, AT5G53220, AT5G53230, AT5G53340, AT5G53487, AT5G53490, AT5G53588, AT5G53590, AT5G53620, AT5G53635, AT5G53750, AT5G53780,
AT5G54100, AT5G54130, AT5G54350, AT5G54360, AT5G54460, AT5G54531, AT5G54580, AT5G54630, AT5G54790, AT5G54830, AT5G54850, AT5G54855, AT5G54865, AT5G54870, AT5G55050, AT5G55056, AT5G55070, AT5G55110, AT5G55180, AT5G55210, AT5G55530, AT5G55560, AT5G56040, AT5G56140, AT5G56200,
AT5G56240, AT5G56370, AT5G56390, AT5G56400, AT5G56420, AT5G56480, AT5G56520, AT5G56570, AT5G56610, AT5G57040, AT5G57060, AT5G57123, AT5G57200, AT5G57270, AT5G57610, AT5G57670, AT5G57790, AT5G58030, AT5G58530, AT5G58540, AT5G58610, AT5G58784, AT5G58787, AT5G58900, AT5G58930,
AT5G59100, AT5G59110, AT5G59360, AT5G60160, AT5G60170, AT5G60250, AT5G60520, AT5G60553, AT5G60570, AT5G60615, AT5G60710, AT5G60820, AT5G61110, AT5G61140, AT5G61280, AT5G61345, AT5G61520, AT5G61530, AT5G61620, AT5G61660, AT5G62140, AT5G62300, AT5G62440, AT5G62460, AT5G62510,
AT5G62550, AT5G62610, AT5G62710, AT5G62760, AT5G62770, AT5G62900, AT5G62970, AT5G63060, AT5G63063, AT5G63065, AT5G63070, AT5G63100, AT5G63135, AT5G63145, AT5G63150, AT5G63170, AT5G63220, AT5G63270, AT5G63280, AT5G63390, AT5G63520, AT5G63710, AT5G63940, AT5G64030, AT5G64090,
AT5G64130, AT5G64490, AT5G64640, AT5G64730, AT5G64735, AT5G65170, AT5G65180, AT5G65320, AT5G65340, AT5G65660, AT5G66520, AT5G66550, AT5G66658, AT5G66720, AT5G66755, AT5G66820, AT5G66950, AT5MAT, ATA1, ATARD2, AtATG18a, ATBETAFRUCT4, ATCES1, ATCTH, ATDOF4.2,
ATG2, ATG8B, ATG8F, ATHB-15, ATHB13, ATHB54, ATI2, ATK2, ATK3, ATL2, ATL3, ATLP-1, ATM2, ATMDAR2, ATMS1, ATO, ATPMEPCRD, ATR1, ATR2, ATRER1A, ATSAC1, ATXR5, ATZW10, AUD1, AUF2,
AUG4, AUG6, AUG7, AUL1, AUR1, AUX1, AVA-P4, AVP1, B ALPHA, B160, BAM4, BAN, BARS1, BBM, BBX10, BBX12, BBX15, BBX27, BBX28, BBX29, BBX9, BCA3, BCAT4, BCAT7, BCB,
BFT, BG1, BGAL3, BGLU1, BGLU12, BGLU14, BGLU17, BGLU18, BGLU21, BGLU25, BGLU29, BGLU41, BGLU44, BGLU46, bHLH104, BIGYIN, BIM1, BIO1, BIP1, BME3, BMY2, BNQ3, BOB1, BOP2, BPC3,
BPC6, BPM2, BRC1, BRCA1, BRCA2B, BRG2, BRG3, BRI1, BRL1, BRL3, BRM, BRXL4, BS1, BSK2, BSK5, BSK7, BSK8, BSL1, BST1, BT5, BTI2, BTI3, BUBR1, BXL3, bZIP,
bZIP23, bZIP4, bZIP44, bZIP48, bZIP68, bZIP7, BZIP9, BZO2H1, BZO2H3, C/VIF1, C/VIF2, C4H, CAB1, CAB3, CAD1, CAF1, CAK4, CALS1, CAM4, CAM5, CAM6, Cand7, CARA, CAT8, CAX9,
CB5-A, CB5-C, CB5-E, CBL3, CBP60G, CBR, CBSX3, CBSX6, CCB3, CCP2, CCR1, CCR3, CCS, CDC20.1, CDC20.2, CDC45, CDF1, CDF2, CDF3, CDKE;1, CDPK2, CDR1, CDS2, CDS4, CDT1,
CDT1B, CEL2, CEL5, CER10, CESA1, CESA10, CEV1, CHLI2, CHR4, CHR40, CHX17, CHX2, CHX25, CIA2, CID11, CID12, CIPK16, CIPK20, CIPK23, CIPK7, CK1, CKB4, ckl10, CKX1, CKX7,
CLASP, CLE12, CLE16, CLE22, CLE40, CLE42, CLE8, CLF, CLH1, CLO4, CLPP4, CLPS3, CLPX, CLV2, CML11, CML30, CNGC12, CNGC3, CNGC4, CNGC7, CNX2, CO, COB, COBL10, COBL6,
COL2, COL3, COP1, COPT1, COPT3, COPT6, COQ3, COR15A, COR27, COS1, COV1, COW1, CP29, CPD, cpHsc70-2, CPK13, CPK25, CPK30, CPK31, CPK32, CPL1, CPL2, Cpn60beta2, cPT4, cPT5,
cPT6, cPT9, CPZ, CRC, CRCK3, CRF1, CRF10, CRF11, CRF12, CRF2, CRF3, CRF4, CRF6, CRF7, CRF9, CRK, CRK24, CRK27, CRK37, CRK38, CRK40, CRK42, CRK8, CRLK1, CRR4,
CRU2, CRU3, CS26, CSA1, CSLA02, CSLA07, CSLC04, CSLC12, CSLD6, CSLG1, CSLG2, CSN6A, CTEXP, CuAO1, CUC2, CUE1, CW14, CW7, cwINV4, CXE13, CXE18, CYC3B, CYCA2;4, CYCA3;3, CYCB1;5,
CYCB2;3, CYCD2;1, CYCD3;2, CYCD4;1, CYCD7;1, cycp3;1, CYCT1;3, CYP51G1, CYP702A1, CYP702A3, CYP702A5, CYP705A23, CYP705A5, CYP705A8, CYP706A5, CYP706A6, CYP709B3, CYP710A2, CYP710A3, CYP71A15, CYP71A20, CYP71A26, CYP71B26, CYP721A1, CYP724A1,
CYP77A5P, CYP77B1, CYP79F1, CYP81D5, CYP81F2, CYP81F4, CYP82G1, CYP86C2, CYP86C3, CYP87A2, CYP89A6, CYP89A7, CYP94B2, CYP96A14P, CYP96A9, CYP97B3, CYP98A3, CYS1, CYSC1, CYT1, CYTC-2, CYTC6A, D-CDES, D27, DABB1,
DAR3, DAR4, DAZ2, DCI1, DCL1, DCL4, DDB2, ddf2, DDI1, DEAR3, DEG3, DEL3, DER1, DES-1-LIKE, DFL1, DGK5, DGK6, DGK7, DGL, DGL1, DI21, DIR1, DiT2.2, DJ1F, DL1D,
DMP1, DMP7, DMR6, DMS11, DOG1, DPB, DPBF2, DPMS2, DR4, DRG1, DRIP2, DRL1, DRP4A, DUR3, DWF1, DWF4, DXPS3, DYL1, EBS, EC1.4, EC1.5, ECT2, ECT7, EDA2, EDA30,
EDA31, EDA40, EDA5, EDA8, EDM2, EDR1, EDR2, EDS5, EGY1, EHD1, EIF2 BETA, EIF3A, eIF6B, EIL2, EIL3, EIN4, ELF5, ELP1, EMB1006, EMB1030, EMB1080, emb1129, emb1211, emb1273, EMB140,
EMB1467, emb1507, emb1692, EMB2247, emb2394, EMB2656, emb2734, emb2735, emb2742, EMB2745, EMB2752, EMB2756, EMB2762, EMB2763, EMB2769, EMB2794, EMB2816, EMB3003, EMB3011, EMB3105, EMB3123, EMB93, EME1A, EME1B, EMF1,
EMF2, ENDO5, ENODL4, ENT6, ENT7, EPC1, EPF1, ER, ERD10, ERD2B, ERD3, ERD4, ERD5, ERF1, ERF1-3, ERF38, ERF71, ERF73, ERL2, Erv1, ESB1, ESE2, ESP, ET2, ETFQO,
ETO1, ETP2, ETR1, EXL7, EXO70C2, EXO70D1, EXO70D2, EXO70H3, EXO70H4, EXO70H7, EXP3, EXPA15, EXPA21, EXPA24, EXPA6, EXPB1, EXPB2, EXPB4, EXT13, EXT3, EXT6, FAD2, FAD3, FAF3, FAP1,
FAR1, FAR7, FBA4, FBH1, FBW2, FC1, FCA, FD3, FED A, FER3, FH3, FH8, FHY3, FIB, FIE, FIP1[V], FLA12, FLA2, FLC, FLK, FLS5, FOLB2, FOLB3, FP3, FRA3,
FRB1, FRO1, FSD2, FT1, FTSH8, FTSZ2-1, FUT10, G-TMT, G2484-1, G3Pp1, G4, G6PD1, GA1, GA20OX1, GA20OX4, GA2OX4, GAD2, GAD4, GAE1, GAE2, GAE5, GAE6, GALK, GALS1, GALT1,
GAMMA CA2, GAMMA CA3, GAMMA-TIP, GAPC2, GAS41, GASA2, GASA3, GASA5, GATA11, GATA12, GATA14, GATA27, GATA5, GATA6, GATL10, GATL3, GATL5, GAUT1, GBF2, GDH2, GDI, GDI1, GDPD2, GDU1, GDU3,
GEK1, GEX3, GFA2, GGP1, GGP3, GGPS2, GH3.1, GH9B1, GH9B11, GH9B15, GH9B16, GH9B8, GH9C2, GHS1, GI, GILT, GIP1, GLE1, GLIP5, GLN1.3, GLP10, GLR1.1, GLR1.3, GLR2, GLR2.3,
GLR2.4, GLR3.4, GLTP3, GLUR2, GLX2-1, GLX2-5, GLYI4, GMI1, GNC, GNL2, GolS4, GolS7, GPAT6, GPAT9, GPDHp, GPS1, GPT1, GR-RBP2, GR-RBP5, GRF3, GRF4, GRH1, GRL, GRP2, GRP5,
GRP9, GRV2, GS2, GSL12, GSR2, GSTF5, GSTF8, GSTL3, GSTU10, GSTU2, GSTU21, GT2, GulLO4, GulLO7, GUT15, HA2, HA3, HAC5, HAF01, HAF2, HAG1, HAI1, HAM1, HAM2, HAT1,
HAT3, HB-2, HB-7, HB22, HB23, HB25, HB33, HB34, HB40, HB53, HCF101, HCF109, HCF164, HDA15, HDA7, HDG11, HDG2, HDG4, HDG8, HDG9, HEC2, hemb2, HEMD, HESO1, HHP1,
HHP2, HINT3, HIR1, HIS1-3, HIS4, HMA3, HMG1, HMG2, HMGB5, HMGB6, HOL1, HON5, HPT1, HSC70-1, HSD2, HSFA3, HSFA9, HSFB4, HSL2, HSP70, HSP81-3, Hsp81.4, HTA11, HTH, HUB1,
HVA22C, HVA22E, HVA22H, HWI1, HWS, IAA18, IAA31, IAA8, IAGLU, IBR3, ICK1, ICK3, ICK5, ICR1, IDD1, IDD11, IDD2, IDD5, IDH1, IDN2, IGMT2, IGMT3, ILL1, ILL5, ILR1,
IMB1, IMPA-1, IMPA-4, IND, INT4, INV-E, iPGAM2, IPMI1, IPP1, IPS1, IPT9, iqd15, IQD16, iqd32, Iqd4, IQD6, iqd9, IRE, IRE1A, IRT3, IRX12, IRX15-L, IRX3, IRX9-L, ISA1,
ISA3, JAG, JAZ12, JAZ5, KAN2, KAPP, KASI, KCO3, KCR1, KCS3, KCS8, KDTA, KEA5, KICP-02, KIN10, Kin3, KIPK, KLCR2, KMS1, KNAT2, KNAT5, KNU, KP1, KT5, KU70,
KUF1, KUP11, KUP6, LAC10, LAC8, LARP1b, LARP1c, LARP6c, LAX2, LAZ5, LBA1, LBD10, LBD18, LBD20, LBD25, LBD27, LBD29, LBD35, LBD40, LBD41, LBD5, LBD8, LBO1, LCR, LCR12,
LCR2, LCR20, LCR22, LCR23, LCR26, LCR31, LCR33, LCR35, LCR45, LCR49, LCR59, LCR61, LCR63, LCR67, LCR68, LCR69, LCR72, LCR75, LCR81, LCR82, LDL3, LDOX, LEA7, LEC1, LECRKA4.1,
LECRKA4.2, LEJ1, LETM2, LFY, LGO, LGT5, LGT8, LHB1B1, LHB1B2, LHCB3, LINC2, LOB, LOG8, LOJ, LOL2, LON2, LON3, LOS4, LOX4, LPAT4, LPP3, LPP4, LRE, LSD1, LSH4,
LSH6, LSM1A, LSM1B, LSM2, LSU4, LTI78, LTP3, LTPG2, LUG, LUL3, LUL4, LYC, LYK3, LYM3, MAA3, MAF5, MAGO, MAKR2, MAM1, MAN2, MAP65-1, MAP70-4, MAPKKK14, MAPKKK20, MAPKKK5,
MAPKKK6, MAPKKK7, MBD02, MBD1, MBD13, MBD5, MC5, MCA1, MCM5, MCM9, MDAR4, MDHAR, MEA, MED32, MED8, MEE11, MEE23, MEE45, MEE8, MEE9, MEF9, MEKK1, MENG, MES15, MES17,
MES3, MES7, MET1, Mfl1, MGDC, MGT10, MIOX2, MIOX4, MIOX5, MIPS2, MIPS3, MIR156c, MIR157c, MIR157d, MIR159b, MIR162b, MIR164a, MIR166b, MIR166d, MIR166g, MIR167a, MIR167c, MIR168a, MIR169g, MIR169h,
MIR319b, MIR390a, MIR398b, MIR405a, MIR405b, MIR405d, MIR406, MIR413, MIR416, MIR417, MIR418, MIR776, MIR779, MIR823, MIR845b, MIR858a, MIR862, MIR866, MIR868, MIR869, MIRO1, MIRO2, MIZ1, MK, MKK8,
MKP1, MLO3, MLP328, MLS, MMZ1, MNP, MNS3, MORF3, MOS14, MPK19, MPK2, MPK5, MRE11, MRLK, MSBP1, MSL5, MT2A, MTA, mtACP2, MTHFR1, MTM2, MTO1, MUB1, MUR3, MUR4,
MUTE, MYB10, MYB100, MYB104, MYB106, MYB107, MYB111, MYB112, MYB118, MYB119, MYB120, MYB16, MYB2, MYB21, MYB22, MYB23, MYB25, MYB3, MYB3R-3, MYB4, MYB47, MYB49, MYB5, MYB51, MYB64,
MYB70, MYB72, MYB73, MYB84, MYB89, MYB96, NAC001, NAC004, NAC014, NAC016, NAC024, NAC038, NAC050, NAC052, NAC060, NAC061, NAC065, NAC067, NAC069, NAC073, NAC077, NAC082, NAC089, NAC090, NAC094,
NAC097, NAC099, NAC2, NAC3, NAC6, NADK2, NAP1;4, NAPRT2, NARA5, NAS4, NAT8, NDB1, NDC1, NDL3, NEET, NET1A, NET1B, NET1C, NF-YA10, NF-YA5, NF-YA6, NF-YB10, NF-YB7, NF-YC11, NF-YC8,
NFU2, NFU4, NHL12, NHX1, NIP1;2, NIT2, NIT3, NIT4, NLA, nMAT1, NOV, NOXY2, NP1, NPC2, NPC5, NPGR1, NPGR2, NPQ6, NQR, NRAMP2, NRPB8B, NRPD1A, NRPE3B, NRT1.7, NS1,
NSP3, NTL8, NTM1, NUC-L2, NUDT18, NUDT2, NUDX1, NUDX13, NUDX27, NUP155, OBP2, OEP37, OEP7, OEP80, OFP3, OLEO3, OLEO4, OPS, OPT2, OPT3, ORC3, ORG4, ORP1A, OSB3, OST1,
OTP51, OTS2, OZF1, P4H5, PAA2, PAB2, PAB6, PAB8, PAF2, PAG1, PAL1, PAN, PAO5, PAP13, PAP20, PAP25, PAP29, PAPP2C, PATL2, PBB1, pBRP2, PBS1, PC1, PCAP1, PCB2,
PCK1, PCR11, PDCB3, pde194, PDE329, PDE331, PDE345, PDF2, PDF2.1, PDH-E1 BETA, PDIL1-1, PDK, PDV1, PEI1, PEL1, PELPK1, PEN2, PEN3, PEP7, PERK11, PERK15, PERK4, PERK8, PERK9, PEX5,
PFA-DSP1, PFD1, PFD6, PFK2, PFK5, PFL, PGA4, PGI1, PGL1, PGM3, PGP10, PGR5-LIKE A, PGSIP7, PH1, PHB, Phox1, PHS1, PHT1;2, PHT3;2, PHT4;3, PHV, PHYA, PHYE, PI, PI4K GAMMA 7,
PID, PIE1, PIL2, PIL5, PIN6, PIP3, PIP5K4, PIPK10, PIR121, PIRL5, PIRL8, PIRL9, PKL, PLE, PLL3, PLT1, PMAT1, PMD2, PME31, PMEPCRA, PMSR3, PNC2, PnsB2, POR, POR C,
PP2-B12, PP2-B2, PP2-B6, PP2A-2, PPC1, PPC2, PPC3, PPC4, PPD1, PPI1, PPOX, PR5, PRA1.G2, PRE1, PRK, PROPEP2, PROPEP4, PROT1, PRP39-2, Prx37, PSBY, PSD3, PSRP6, PTAC13, PTAC2,
PTAC3, PTAC7, PTR3, PTR6, PUB45, PUM11, PUM16, PUM23, PUM25, PUM3, PUMP1, PUP11, PUP18, PUP3, PUP5, PUP9, PUT5, PUX4, PYD1, PYD4, PYE, PYL5, QKY, QRT1, QRT2,
QRT3, QUA1, RAB7A, RAB8C, RABA1b, RABA1f, RABA5a, RABE1e, RABG3E, RAC6, RAD23D, RAD5, RALFL10, RALFL13, RALFL20, RALFL21, RALFL24, RALFL28, RALFL30, RanBPM, RANGAP2, RAP2.4, RBCS1A, RbcX1, RBL14,
RBL5, RBL7, RBP-DR1, RBP47B, RCAR3, RCF3, RD21B, RD28, RDUF1, REM1, REM22, RFC1, RFC3, RGA1, RGE1, RGF4, RGF5, RHC2A, RHD3, RHD6, RHM3, RHS6, RIC7, RID2, RIE1,
RIK, RING, RING1B, RIP2, RIPK, RKF3, RKL1, RLK902, RLM1, RLP23, RLP38, RLP4, RLP5, RLP52, RMA1, ROC2, ROC4, ROC7, ROF1, ROH1, ROP2, ROPGAP3, ROPGEF5, ROPGEF6, ROPGEF7,
ROT3, RPA, RPB5D, RPL18, RPL27, RPN1A, RPP13, RPP8, RPS10, RPS5A, RPS6, RPT2a, RR12, RR17, RR3, RRP41, RRP41L, RRTF1, RS2Z33, RSH2, RTFL12, RTFL2, RTFL3, RTL1, RTNLB13,
RUG3, RUS2, RWA3, RXW8, SAC3A, SAC8, SAE1A, SAG20, SAH7, SAM-2, SARK, SBH1, SBT4.12, SBT5.4, SCI1, SCL13, SCL30, SCL5, SCL8, scpl1, SCPL13, SCPL19, scpl20, scpl25, SCPL27,
SCPL45, SCPL51, SCPL7, SCRL2, SCRL20, SCRL27, SCRL3, SCRL9, SD1-13, SDC, SDE3, SDG37, SDH1-1, SDH8, SDHAF2, SDRB, SEC1B, SEN2, SEP3, SERAT2;1, SERK1, SERK5, SESA2, SETH6, SFH3,
SFR2, SFR6, SGF29a, SGF29b, SGP2, SHM4, SHR, SHT, SIGE, SIM, SINAT2, SIP2, SIP2;1, SIS, SK 11, SK12, SK3, SK4, sks13, sks18, SKS6, sks7, sks9, SLD1, SLP3,
SLY2, SMAP1, SMP2, SNF4, SNL3, SNL4, SNL6, SNOR30, SnRK1.3, SOG1, SOL1, SOM, SON1, SOS2, SOS3, SP1L1, SP1L2, SP1L4, SPC98, SPHK1, SPL, SPL10, SPL11, SPL4, SPP,
SPS1, SPS3F, SPT, SPX4, SQE2, SQE3, SRC2, SRF5, SRF7, SRFR1, SRO5, SRP3, SRS7, SSP, ST4B, STK, STOMAGEN, STOP1, STP12, STP9, STRS1, STS, SUF4, SULTR3;1, SUN1,
SUS1, SUS5, SUV2, SUVH1, SUVH2, SUVH7, SUVR5, SVL4, SWEET17, SWEET8, SWN, SWP, SYN2, SYP32, SYP41, SYP52, SZF1, TAA1, TADA, TAP38, TAR2, TAS1B, TAS1C, TAT3, TAT7,
TBL10, TBL18, TBL23, TBL26, TBL27, TBL31, TBL36, TBL39, TBL9, TBP1, TBP2, TCP14, TCP20, TCP5, TCTP, TEM1, TET12, TET13, TET14, TET4, TEX1, TGG2, TH7, THE1, THI2.1,
THY-1, THY-2, TIC, Tic20-II, TIFY10B, TINY2, TIP3;1, TIP5;1, TK1b, TKI1, TL29, TLP1, TLP10, TLP11, TLP5, TLP6, TMAC2, TMK1, TMN6, TMO6, TMT2, TMT3, TOC159, TOC64-III, TOC64-V,
TOE2, TOM20-2, TOM20-3, TOM40, TOM5, TOP1ALPHA, TOPP4, TOPP9, TPR1, TPR8, TPS03, TPS04, TPS11, TPS2, TPS8, TRB1, TRFL10, TRM12, TRM27, TRM28, TRM5, TRN1, TRN2, TRP1, TRX1,
TRXF1, TSD2, TSF, TSL, TT1, TT12, TT16, TTL1, TUA2, TUA3, TUB1, TUB5, TUBG1, Tudor2, TXR1, TYRDC, U12, U6acat, UBC20, UBC31, UBC36, UBC4, UBC9, UBP11, UBP15,
UBP20, UBP21, UBP27, UBP3, UCC3, UCP5, UEV1D-4, UGE1, UGE2, UGE5, UGT71B5, UGT78D1, UGT84A1, UGT85A3, UKL3, ULP1D, UMAMIT12, UMAMIT14, UMAMIT21, UMAMIT26, UMAMIT27, UMAMIT29, UMAMIT31, UMAMIT41, UMAMIT43-psi,
UNE1, UNE10, UNE11, UNE15, UNE7, URH2, URO, UTR2, UTR5, UTr7, UVR8, VAB3, VAMP727, VAMP728, VAP27-1, VCL1, VEL1, VEP1, VFB1, VFB2, VGD1, VHA-A1, VIM4, VIP4, VPS15,
VPS2.3, VPS28-1, VPS28-2, VPS34, VPS35A, VSR1, VTE5, WAK1, WAVH1, WAVH2, WCRKC1, WCRKC2, WIP2, WIP3, WNK3, WOX10, WOX11, WOX13, WOX14, WOX8, WPP1, WPP2, WPP3, WRKY2, WRKY24,
WRKY27, WRKY3, WRKY32, WRKY41, WRKY42, WRKY47, WRKY55, WRKY56, WRKY6, WRKY64, WRKY70, WRKY8, WSIP2, XBAT31, XBAT35, XERICO, XGD1, XI-I, XIG, XIH, XLG2, XND1, XPL1, XRCC4, XRN2,
XRN4, XT1, XT2, XTH1, XTH14, XTH25, XTH28, XTH30, XTH4, XTH8, XW6, XXT5, XYP1, YKT61, YLMG1-1, YSL2, YSL3, ZAT, ZAT11, ZF1, ZFHD1, ZFN2, ZFP4, ZFWD1, ZIM,
ZIP10, ZPR1, ZPR4
